GOBP_NEGATIVE_REGULATION_OF_TRIGLYCERIDE_METABOLIC_PROCESS
Mus musculus, MSigDB 2026.2.Mm, GO biological process

negative regulation of triglyceride metabolic process

Exact source: GO:0090209

Members (20):
- Apobec1 (apolipoprotein B mRNA editing enzyme, catalytic polypeptide 1)
- Apoc1 (apolipoprotein C-I)
- Apoc3 (apolipoprotein C-III)
- Apoe (apolipoprotein E)
- Ccnc (cyclin C)
- Cdk8 (cyclin dependent kinase 8)
- Cidec (cell death-inducing DFFA-like effector c)
- Esr1 (estrogen receptor 1 (alpha))
- Gpld1 (glycosylphosphatidylinositol specific phospholipase D1)
- Nr1h4 (nuclear receptor subfamily 1, group H, member 4)
- Pak4 (p21 (RAC1) activated kinase 4)
- Pik3cg (phosphatidylinositol-4,5-bisphosphate 3-kinase catalytic subunit gamma)
- Plin1 (perilipin 1)
- Plin5 (perilipin 5)
- Ppp1ca (protein phosphatase 1 catalytic subunit alpha)
- Sik1 (salt inducible kinase 1)
- Sirt1 (sirtuin 1)
- Sorl1 (sortilin-related receptor, LDLR class A repeats-containing)
- Srebf1 (sterol regulatory element binding transcription factor 1)
- Tmx1 (thioredoxin-related transmembrane protein 1)
